Organism: Drosophila melanogaster
Source: TFLink, small- and large-scale evidence

Targets (9):
- Cadps (Calcium-dependent secretion activator)
- Dyrk3 (Dual-specificity tyrosine phosphorylation-regulated kinase 3)
- Hcf (Host cell factor)
- PlexB (Plexin B)
- PMCA (plasma membrane calcium ATPase)
- Rad23 (Rad23)
- Rnf11 (Ring finger protein 11)
- so (sine oculis)
- Zip102B (Zinc/iron regulated transporter-related protein 102B)

Transcription factor: M1BP (Motif 1 Binding Protein)
